Disease: Gastric Cardia Carcinoma
Species: Homo sapiens
Database: DisGeNET, all sources
UMLS: C1333763
Class: Neoplastic Process

Score 0.1 to 0.3 (1):
- PRKAA1 (protein kinase AMP-activated catalytic subunit alpha 1)

Score below 0.1, mostly text-mined (23):
XRCC1, CYP1A1, CYP2E1, TLR4, ALB, CDKN2A, CEACAM5, CEACAM3, CEACAM7, GSTM1, GSTP1, GSTT1, IL2, IL4, KRT19, CYP4F3, MDM2, PSG2, TP53, TPT1, PLCE1, SLCO6A1, GSTK1
